# NCI-H929

Organism: Homo sapiens
Source: Harmonizome dataset Klijn et al., Nat. Biotechnol., 2015 Cell Line Gene Expression Profiles
Set type: cell line
Association: gene-cell line associations by differential expression of gene across cell lines
Measurement: gene expression by RNA-seq

Human multiple myeloma cell line; established from the pleural effusion of a 62-year-old white woman with myeloma (IgAkappa) at relapse. (BRENDA Tissue and Enzyme Source Ontology, BTO_0002416)

High expression (1608):
GRK6, VPS37B, C21orf91-OT1, AMPD1, ABCA7, LOC646214, ALDH16A1, BGLAP, LOC100505771, LOC100506276, HNRNPLL, ARMC2, ZNF791, LDLRAP1, HOOK3, ARHGAP45, PMF1-BGLAP, LIME1, SH3BP2, GCNT7, SNAI3, DCPS, INPP4A, PPP3CC, UAP1,
NXPE3, CEP97, ARHGAP4, C21orf91, ARHGEF2, MAPKAPK2, PRDM1, CYBC1, TUT7, PM20D2, DMXL1, ZFAND6, IGFLR1, ACAD8, GOLGA8B, SUB1, RAB24, THEMIS2, ARHGEF12, NBEA, ITGB7, LOC100291105, GOLGA8A, IRF2, APBA3,
B4GALT3, AKNA, TBC1D17, ZGPAT, CCDC159, RCBTB2, TMC6, RNF122, MAN1A1, DENND6B, CCDC88C, STAT4, PPCDC, EIF2AK3, DPY19L2P3, ABCB9, SLC2A5, CASP10, NES, GABPB2, SLC25A14, VWA7, USF1, NUDT17, SEMA4A,
MOB3A, NSD2, S100PBP, GLT8D1, SIRAL2, ZNF675, RAB37, SLC25A20, TMEM218, ANKRD49, SPCS1, ELL, RUNX2, XIAP, TGFBR3L, SRPRA, SIRAL1, USP28, PPOX, HEATR5B, MRE11, PDK1, DUSP5, SNORD44, EVI5L,
RBM38, UBALD2, MTDH, ZNF335, KCNN3, MSTO2P, SPAG4, FBXW8, GALM, BTG2, C11orf71, KLHL20, SNORA70, FHIP2A, F12, TRAF3IP3, ARHGAP30, ITGAL, PRR7-AS1, PTPRS, YPEL3, LOC100506551, DNAJC1, CPNE5, REEP4,
TTLL7, CHSY1, FER1L4, TPST2, LINC01140, PRKD2, INTS6L, SCYL3, MPI, SNORD87, PTK2B, CRTC2, NARF-IT1, ZFP36, CORO7, UBE2J1, VPS11, SWT1, ZSWIM6, PHYKPL, MAST3, ADORA2A, DNAAF1, SH2D2A, PNRC1,
NGLY1, SLC25A42, ZNF200, CHST15, HAPSTR1, TMCO1, KIAA1217, DNAJB9, RPSA2, WIPF1, SYNE3, SOAT2, CORO7-PAM16, ZNF75D, CALCOCO1, GPATCH11, TMEM184B, DNAJB12, DEF6, EDEM3, KBTBD3, RBMX2, NARF, FAM89B, SIK3,
SNORA40, MSTO1, TOR3A, ZDHHC14, JAK3, DCAF6, SNORA18, SNORD76, RNF214, RNF170, TUBG2, GALT, DENND4B, TBCEL, SNORD78, IQSEC1, KDELR1, TMEM175, SNORD43, UTP3, IZUMO4, CDRT4, NIT1, TVP23C-CDRT4, PDGFB,
RPL23AP64, TNFAIP8, LOC100652768, COL4A3, BTN2A2, ASB16, SMAD7, SLC12A6, XBP1, ADORA2A-AS1, FOXO3, LIMD1-AS1, VPS13B, KIF13B, CALML4, LIMD1, P4HA1, RASA3, PLAG1, WHRN, CXXC1, DENND2C, ARNT, PIM2, PMVK,
BMP6, PBXIP1, GYS1, MBD1, CASP8, RC3H1, MIR210HG, ALG2, CPEB4, TMEM259, PIK3C2A, STK17B, MTM1, GMPPB, MCL1, PPP3CA-DT, EML3, GRSF1, MEF2D, EZH1, NEIL1, SEL1L3, TAS1R3, TMC8, STON2,
TMEM242, UBR5, SRP19, TXNDC11, NFATC2IP, EHBP1L1, STPG3-AS1, FICD, HOMER3, SNORD47, BAK1, C2CD2L, IER2, DCAF8, MINDY1, PTPRG, STT3A, ACBD4, RINL, SH2B2, ZBTB37, MAP2K7, LPIN3, HAGH, IDH3G,
LPCAT4, CCDC117, GRWD1, MINPP1, VAMP4, ATM, UHMK1, TRAPPC4, ZBTB38, RASA2, TLE6, DEDD, GATAD2B, LOC100507053, PHIP, OXR1, APOBEC3C, GNG7, IFNAR2, FBH1, CEP164, TTC31, EOLA1, SUPT3H, GLDC,
CTSO, FMNL1, SNORD5, BORCS6, BMP8B, IL32, STPG3, OTUD5, PIGM, NABP1, LOC100287049, RUBCN, CLK2, SNHG28, IL4I1, CCR10, RAB36, SNORD81, ASB16-AS1, CCDC88B, EOLA1-DT, RNF103, NAPSA, CCDC39, TRAM1,
DERL3, APOBEC3F, ATP6V0A1, RUFY3, NDUFS2, COL4A4, SNORD79, UBE2Q1, RBFA, PHAX, ADARB1, LCAT, MAN2A1, APOBEC3D, TENT5C, MIR1304, ANKRD19P, SNORA8, SLC2A11, NRAS, IL6R, TCAF2, BMP8A, SSR2, CEP128,
QPCTL, RNF10, CD58, PCMTD1, CFLAR, FCMR, UBE2Q2P1, ATP8B2, SYVN1, ATF5, PATL2, ME2, RBL2, UFL1, ZNF490, PPP1R12A, MOGS, TRABD, USO1, SIDT2, COMMD3, CHIC1, CLN6, FOXRED1, TAF1D,
SCARNA22, CYTOR, ANKRD24, VPS26B, TCEA2, APBB3, TMEM143, POLN, DDHD1, CPEB3, PPP3CB, MCOLN1, NCOA2, CBX7, MCPH1, DNAH1, MIR4751, HSH2D, ATOSA, ALG9, MANEA, SLC12A4, NEURL2, SCAMP3, SRSF8,
JMY, TCF3, ERN1, TYK2, SEMA4D, MGAT3, CLDND1, LGMN, CCDC32, ERVK13-1, CHKB, POMK, MIR3656, F2R, SNORA25, SGSH, KRTCAP2, CKLF-CMTM1, SRPK2, TRADD, ACSBG2, BCAP31, GON4L, LOC646471, AASDHPPT,
ZNF275, SLC37A4, YY1AP1, IFNAR1, ERICH1, ERCC6L2-AS1, CYP2D6, PHF19, SNORA55, BCAN, LPIN1, PABPC4, RESF1, EDEM1, SUN2, ROPN1L, FBXL20, RAP2C, WNT10B, NCKIPSD, MEI1, THYN1, MIR4750, MIR3916, ZNF296,
TRIM52, CKLF, ZNF217, SNX18, ZNF341, PAN2, GORAB, SEC16B, SEC63, HINFP, MDM2, SMCO4, STAG2, XRN1, TBC1D25, CORO1A, TAFAZZIN, EML2-AS1, ANKRD36B, KAT6B, SSR4, SLC9A6, UBE4A, KRI1, ELL2,
ADA, HLA-E, ATF6, FYRD1, SELPLG, TTC14, SELENOT, ACAP1, LINC00997, CCDC82, IL10RB-DT, CDKN2C, RNF166, BMI1, SNORA32, RPL23AP7, NUP62, LINC01347, NFRKB, VOPP1, RNF19A, ZNRF2P2, LINC01004, AIFM1, LOC100508329,
C4A, NMRK1, C4B, COMMD3-BMI1, FAM76B, SAXO4, CHST12, PREB, TEX19, HIP1, INSR, UBA5, MED7, AQP3, C12orf76, EOLA2, CDC42SE1, SKA1, C4B_2, CFLAR-AS1, RPL10, PIH1D1, ARFGAP3, PPP3CA, CUL5,
UBXN4, SLC38A5, VMAC, ARID3B, HCST, CWF19L2, LOC100510710, PTPRG-AS1, KDM3A, STT3B, TXNDC5, SHCBP1, CEP57, CERK, PRDM15, SRPK3, CLPTM1L, WDR7, ABCA5, LMAN1, NEAT1, GOLPH3, LOC339666, OGFR, KIAA2013,
TVP23C, SMG1P5, RASD2, QTRT1, ANKRD23, IRAK2, SNORD14D, PSD4, FBXW7, LOC646762, POGZ, NLRP1, BTN3A2, PEX11B, PANK4, LOC642236, SARAF, TRAPPC5, PCYOX1L, TECTA, TMT1A, MSS51, SNHG6, CNN2, MIR186,
HSDL1, CD160, TCF25, SLC25A45, PRMT2IP, HM13, ANKRD12, CLK4, TUBGCP5, LOC100147773, HMBOX1, MYEOV, SCOC-AS1, PLP2, HYCC2, STBD1, LINC00938, BLOC1S5-TXNDC5, ABCC10, ANKZF1, EAF2, DENND1B, LOC100130705, TARS2, ANKRD36,
CDH26, VPS39, LOC100129781, SLC37A2, SPCS3, OCLM, FOXN3, OGT, POLR3GL, RETREG3, KIAA0513, HCLS1, KLF13, PTPN6, VHL, CACNB1, SEC11C, GBA1LP, APOL6, PAQR6, LOC390937, DDN, RGS19, FAM47E-STBD1, PPP6R2,
CFAP44, ZNF514, LINC00921, KIAA0930, SLA2, FCHSD1, METTL25B, TXNIP, RHBDF2, ANKDD1A, FKBP11, RRAGD, TPD52, BCOR, DPM1, GMPPA, BCL9, NUF2, ST6GALNAC4, PUS3, ALDH9A1, RGS14, HELZ2, BNIP3L, LMO4,
PLA2G6, FCSK, LOC100507419, CCNG1, ABTB1, MAN2C1, MICAL1, MIR4722, BTN2A3P, PROB1, CBL, LINC00174, ARSA, VARS1, FHOD1, SAMD12, ZFYVE28, PLEKHM1P1, FHIP2B, PLEKHH3, HAX1, SEL1L, HERPUD1, IRF3, BTAF1,
TK2, ZNF557, KIF1B, SETX, CTC1, TXNDC15, CBY3, CLK1, STK10, PALM2AKAP2, GUSBP11, MYH15, ARFRP1, RAPGEF2, ESYT1, NDST2, ETV3, RAC2, KLF10, TEP1, OTUB2, COPA, ARMCX3, AFF1, PHC3,
ORAI2, TOMM40L, PYCR2, MMGT1, LOC100507131, SNORA67, MGAT2, CD99L2, LOC100134822, ZNF280D, RASSF5, KLF2, STIM1, SNX19, CELF5, GFI1, MCMDC2, MMP25, FMO4, JAK2, ATP11B, TINF2, CASP3, MED17, CAPN11,
RGL1, SAPCD1, R3HCC1, GBA1, TUBGCP6, UFC1, AANAT, KHDC4, ABCA1, R3HDM4, GLCCI1, NUP210, ZNF441, PIAS1, FGFR3, ZNF709, DEPTOR, CFAP68, WDR45, KIF21B, CARINH, UTP14A, FRG1BP, PYGO2, USP21,
SNORD14C, UBE2G1, CDIP1, MIR4517, SNORD58C, MIR600HG, HOMER2, KIFAP3, ARID5A, TNRC6B, PEX19, KBTBD8, CLK3, BMF, RMDN2, ZC3H6, FLT3LG, CEP295, PIP5K1C, DUSP12, MIR922, NKAPD1, DPAGT1, RGL4, ARPC2,
SCAPER, SIL1, ARMCX3-AS1, CARF, SHFL, CHCHD2, MYH7B, P2RX4, FNDC3A, MLLT3, ORMDL3, TARS3, RPRD2, DDIT4, AMY2B, CIMAP1B, ARHGEF1, HYLS1, PCM1, P2RX5, SLC25A46, PABIR2, SLC26A6, PEX16, TADA1,
ALDH1L2, GPR157, OSTF1, CHKB-CPT1B, THAP1, PI4KB, MAPK8IP3, ZNF276, SCAMP5, CDON, TBX19, APOBR, ANKRD28, ABHD4, ATG2B, CERCAM, PPP1R10, ZRANB2, PJA2, ZNF407, RAB30, RGS20, PTP4A3, MTMR10, FAM86B3P,
TBC1D10C, E2F2, RAD51-AS1, IER3IP1, PRRC2C, MFNG, PTPRCAP, CIRBP, TDRKH, TSTD1, SLC35H1, MST1P2, DENND1C, NCOA3, LOC100129924, MSANTD2, TP53INP1, IDUA, ZNG1B, PNISR, ZNF558, COPE, PCSK7, MST1, TSPAN33,
ZNF554, LOC283693, ACAT1, CCSAP, THOC2, TOR2A, WWC3, GPHRA, LOC728743, RFX5, OXSM, TMEM8B, ZXDA, NHERF1, TIMM8B, EP300, PRRC1, KDM4B, ERCC4, LOC100507346, MGAT1, SLC9A5, FZD3, STS, SNAI3-AS1,
MAP7D3, SETDB1, RNF115, SLC39A3, C1orf56, GAB1, NCSTN, ARCN1, NUDT8, ZNF852, SNORD10, LYSMD3, MTHFR, GIT2, DDOST, EDRF1, PTCH1, ARIH2, DDX6, RAB40B, ADPGK, CERS2, PIF1, ROBO3, FAM50A,
SLC35E2B, FAM43A, ZNF652, TMPRSS9, SPCS2, SNHG20, MYLK4, ANKRD46, LOC100134091, CDK9, NAA80, NAAA, PABIR3, DPM3, POLL, ATP9B, CCDC186, PKNOX1, FMR1, PCP2, H2BC20P, MIR4469, VDR, LNPEP, HCFC2,
TMEM225B, JRKL, STXBP2, L3MBTL1, ARMCX5, HDHD2, NR1I3, ANO8, UPB1, RABL2A, SMAP1, IFI16, TMX3, GMFG, CREBRF, DELE1, SEC14L1, RARA, MKNK2, BACH2, CHD1L, PGK1, NUDT18, ANKRD39, SLCO4A1,
ISG20, PRCC, EOLA2-DT, HDAC7, SLC17A7, ODAD1, FBXO25, MANF, PET100, TTC17, TECPR2, SNORA48, ZNF266, PABIR1, ZRANB2-AS1, CACNA1C, PPP1R2, LOC400927, MYSM1, PHKG1, CNTROB, SH3BP1, RNF123, SLCO4A1-AS1, RABGGTA,
CARD14, TEX22, ITCH, SLC10A3, MSH5-SAPCD1, PIEZO1, C2orf92, ST3GAL2, ANKRD37, PMF1, ABHD17A, ATAD3C, ZNF449, BLZF1, PGGHG, LOC286190, SIDT1, UBASH3B, SH3RF1, APOBEC3A, CALHM2, ARID3A, ZNF687, CCNDBP1, SCARNA16,
GRIPAP1, PGPEP1, LOC100507501, ZNF681, HMGN3, DDX17, PIAS3, PRKAB2, GUCA1B, RPUSD4, POLR3C, SLC33A1, WDR33, FBXO38, CENATAC, CAMK2A, AHSA2P, GSDMB, MYLK-AS1, ANGPTL6, SNORD14E, SRPRB, NHLH1, ZNF248, TMEM39A,
UNC13B, HSPA13, CYTH2, NLRX1, INTS3, KCNAB2, HIPK2, DNAJC27-AS1, LOC100272217, GOLGB1, ARID2, CEP350, ATP11C, LIX1L, PPP1R3E, BUB1, RAB27A, ARPC5L, MTMR12, RPS27, TRMT1L, FOCAD, NAA10, LYSMD4, SMAD1,
YTHDC2, PPM1M, XAB2, HECTD4, THTPA, PPP1R3B, RPS15, MAP4K1, POC5, JTB, H1-2, KIAA1328, GLMP, C19orf38, STARD9, APOBEC3B, ADPGK-AS1, MSH5, FAM174A, WAS, DXO, IRF5, SCO2, ANKRD33B, ZSWIM3,
LOC100653247, PPIEL, TOP1, RAPGEF4, WHAMM, IL16, GFOD1, ATXN1, ANP32A-IT1, STN1, EVL, TUT4, CBX6, MDP1, LOC100289511, GTF2A1, HVCN1, CUL9, PSMD6-AS2, NCAPD3, LOC100630923, RNF125, MED16, B3GAT3, HYOU1,
TACC1, SDC1, NFATC2, LACTB2, LOC100289580, PDE3B, MIR641, DNHD1, SEC61B, PRKRIP1, XPNPEP1, PDE4A, ZNF33A, ZNF596, UBQLN4, PLK3, EMID1, RIC1, PLA2G4B, KCNN4, KANK3, RBM5-AS1, STRBP, GOLPH3L, FDXACB1,
CCDC69, RBM44, ZZEF1, FBXL8, TNFRSF14, SERINC3, TMCC3, PTPN7, TMEM74B, FCHSD2, RNPC3, LCORL, TRRAP, ZNF202, LOC90834, RICTOR, IQCB1, ATP2A3, MAP3K5, PCAT6, NLRC3, MAN1C1, SPTY2D1, ZNF546, ALDOC,
RNF34, RCOR3, PPM1K, EMILIN3, DMC1, SMPD2, HELQ, LINC-PINT, H1-10-AS1, SNORD75, NFIL3, FBXO33, CDK5RAP3, MNMIP1, TREX2, CUTALP, ZDBF2, DDX24, IQGAP2, SIRT3, NUDT13, PCSK4, SREK1IP1, ZC3H12B, INTS12,
PDHB, DUSP28, TMEM70, C16orf86, ADAR, ALKBH7, DUSP22, LMBRD2, CCDC163, LOC100288069, SAR1B, ABHD3, FAM114A2, FMR1-AS1, CYB561D1, ARIH2OS, SLC50A1, KCP, KAT2B, PPFIA4, LOC100289097, ARHGAP10, SCART1, COLQ, ZMYM6,
FBXO48, ZNF37A, OGA, WDR6, ZNF37BP, GOLGA6L5P, ACBD7, ANKMY1, HEXIM2, TM2D3, CRADD, USP49, PSMB10, RBM5, NKTR, KRABD2, MIR3615, MYBPC2, POU2F2, SLC13A3, LDHD, CTSK, MYLK, MTMR1, LDHAL6A,
EMP3, TMEM256, LOC100289561, LMBRD1, CAMK1D, TRAF6, EPM2AIP1, LOC100506753, SRSF5, USP2, RNF167, ACSF3, SAP30L-AS1, RPN2, MIR4712, SFXN4, SULF2, SMCHD1, PLPP5, SLC37A1, ZBTB32, POU2F1, ABHD1, ZNF44, RABAC1,
PLPPR2, ZXDB, FBXL9P, ANKRA2, VWA5A, ATP13A1, IDS, ZNF121, CLPP, ANKRD44, MAU2, N4BP2L1, COX6C, POLR3D, DAD1, DST, ZBTB44, LOC644794, EXOC1, KMT2E, ERGIC1, LINC00933, IKZF5, POC1B, CYBA,
SNORA73B, MIR635, AGK, PIGC, GAPDHS, TERF2IP, ERLEC1, TMEM41A, TNKS2, LAT2, MOB1B, SEMA3F-AS1, MFSD8, NDUFA7, ILF3-DT, SLC25A28, ADAM19, LOC100289230, MFSD6, PDE7A, SNHG9, CENPT, FGD3, TMEM208, ATG4A,
ASPHD2, MAP3K1, ALOX12B, FAM3A, TOLLIP-DT, ERC1, ARHGAP27, AUH, SF3B2, UFSP2, ENTPD4, SPATS2, TYMP, ICAM3, PSMA3-AS1, DLEC1, P4HB, SIGLEC10, REL, CYP2D7, RPS6KL1, MIR4453HG, ARID1A, TMOD4, RPS25,
ACTL10, LOC338667, GAS5, IFI27L2, PTGR3, DNAJC27, DENND3, RPL13A, PDP2, REST, ZNF780B, PNPLA7, TRANK1, TMEM187, ZBTB43, LZTR1, DNAH6, PIGZ, BCKDHA, RAF1, SREBF1, FERMT3, STK36, THEM4, MATN1-AS1,
SPARCL1, C22orf46P, PLCG2, LINC00957, CSRNP1, ATP8B3, WDR26, SNORD80, RASGRP3, SSPOP, PAOX, SEPTIN1, SPSB3, DZIP3, IL11RA, C1RL-AS1, SNORA13, BICRAL, SYNRG, CRLF3, TIPRL, JMJD7-PLA2G4B, LOC100129917, ZNF117, MON2,
EME2, TTC21A, ZNF783, WRN, ATP6AP1, BMS1P4, LYG1, ARID4A, NFX1, CWC15, MAPK15, SNORA21, PTEN, CARNS1, ZDHHC2, TCIRG1, SLC35F2, TSPYL2, PRR14, DPY19L1P1, TSGA10, MIR600, SSR1, WIPI1, DERL2,
TMEM198B, TSLIG3C, TLE3, TMEM52, TCP11L2, MRPS21, ADM2, HMGN3-AS1, SNORD58A, SLC39A8, GCNA, RAN, MIR4687, RAD54L2, CCNL1, PVRIG, SDHAP3, RNASE4, PIK3C3, VPS13C, SUGP2, USP48, NPAT, SEC24D, BTN3A1,
HIPK3, VAMP2, SEC31B, ARHGEF9, FIRRM, C1orf21, ATG4C, WFS1, CNOT6L, TMEM268, MT-TH, PLXNC1, TRIM66, TLR9, AXDND1, SPATA31H1, C1GALT1C1, ZCCHC7, ABHD16B, FDX1, ATP8B5P, STAT2, SCPEP1, CHMP4B, CFAP96,
SNORD49A, HSD17B8, TMEM101, OAS2, LOC100049716, ARK2N, TP53RK, PLCH2, ATXN7, OTUD6B-AS1, KCTD18, NCKAP1L, C2orf42, AP3D1, ADAMTS13, MIB1, RGS16, ZFAND2B, SPCS2P4, PLXNA3, DICER1-AS1, ZBTB21, CREB3L4, VCPIP1, HDAC5,
EDEM2, SIKE1, UBXN8, RNPEPL1, HIBCH, GMEB1, DENND10, RAPGEF5, RABGAP1L, DNAAF4-CCPG1, MTRR, PLEKHA2, BCO2, POLM, MED13L, LDAH, ZW10, ARSG, IGIP, VBP1, CYB561D2, TRIM46, ATP5IF1, DUSP6, BLTP1,
SHOC2, TENT4A, CSAD, LOC100293704, CFAP70, ERAP1, IRF7, MIR4315-2, PPP1R18, CCPG1, PLEKHM3, MIAT, TSSK4, PER1, NDUFA6-DT, GABPB1-AS1, PCDH12, NR3C2, KMT2C, ZNF700, CEND1, TMEM107, BOLA1, ADCY7, ASB3,
HDAC6, ZNF862, SENP7, HPS1, GATD3, OAT, C11orf24, BRD10, SEMA3G, LOC100506124, DMTF1, H6PD, SSR3, RBL1, FCGBP, LZTFL1, SELENOS, HDAC10, CTDP1, NECTIN1, SMG5, SLC26A11, TGFB1, RYR3, NAALAD2,
CPT1B, CCNT1, EP400P1, CARD8, LOC100128288, LOC100506458, USP30-AS1, CADPS2, ACVR1C, TMEM116, TMEM94, PCNX1, PGAM2, BKGD, ZNF394, TRIB2, PLAAT4, GPR75-ASB3, GMDS-DT, SBNO2, CDK2AP2, LINC00667, FHIP1B, GPR108, NAGA,
DHRS13, SLC12A8, HMGA1P4, CHCHD10, LINC00847, CTHRC1, ADCY10P1, SZT2, PI4K2B, LRRC56, AKAP13, TPCN2, LOC401320, ZNG1F, MYO9B, ZFC3H1, PTCH2, GRIN3B, SREK1, ERP29, TMED9, BCL2L11, LOC100130428, CIDEB, VSIR,
TCTA, DOCK3, SACM1L, RB1CC1, HECA, FAM117A, TMF1, GARIN1A

Low expression (25):
- RAC1 (Rac family small GTPase 1)
- USP5 (ubiquitin specific peptidase 5)
- PPP2R1A (protein phosphatase 2 scaffold subunit Aalpha)
- AIMP2 (aminoacyl tRNA synthetase complex interacting multifunctional protein 2)
- STRAP (serine/threonine kinase receptor associated protein)
- HSF1 (heat shock transcription factor 1)
- GFUS (GDP-L-fucose synthase)
- DERA (deoxyribose-phosphate aldolase)
- ZNF584 (zinc finger protein 584)
- AIDA (axin interactor, dorsalization associated)
- C5orf34 (chromosome 5 open reading frame 34)
- CSNK2A3 (casein kinase 2 alpha 3)
- DNAJA1 (DnaJ heat shock protein family (Hsp40) member A1)
- ARHGAP39 (Rho GTPase activating protein 39)
- TAF1A-AS1 (TAF1A antisense RNA 1)
- LINC02878 (long independently transcribed non-coding RNA 2878)
- HSPBP1 (HSPA (Hsp70) binding protein 1)
- PAIP1 (poly(A) binding protein interacting protein 1)
- CHRAC1 (chromatin accessibility complex subunit 1)
- DDX47 (DEAD-box helicase 47)
- MRPL18 (mitochondrial ribosomal protein L18)
- EPN1 (epsin 1)
- ABCD3 (ATP binding cassette subfamily D member 3)
- SNX12 (sorting nexin 12)
- CFAP57 (cilia and flagella associated protein 57)
